# DAND5 (DAN domain BMP antagonist family member 5) (part 3 of 4)

Organism: Homo sapiens
Source: TFLink, small- and large-scale evidence

Targets, continued:
APMAP, POLDIP2, COL4A6, PRR18, MAGT1, AGBL5, TNFRSF8, ZNF268, RBM8A, SETD1A, CST9, TTLL5, C19orf84, BAIAP2L2, NUP62, H2AC11, ANKRD13C-DT, RNF167, ZNF682, UCK1, MATR3, HINT2, ATXN1L, FOXJ3, OTOG,
TMEM169, IL10RA, GEMIN6, MLPH, DNAJC17, DGCR8, DCTPP1, TAL2, MCC, CDH10, PET117, SLC16A10, GRXCR2, EIF4G3, CHTOP, MTR, IQANK1, DERL2, STMP1, HDAC10, PLCG2, BABAM1, TMEM177, DHPS, PEG10,
H2AC20, CSRP2, COL4A5, BOD1, FAR1, VCAM1, USP14, ZNF579, PRNP, SWT1, MMP15, C19orf38, CAPRIN2, PIGP, SOCS3, ZCCHC12, TSPAN18, KSR2, RASGRP2, MRPL24, CKS2, FAM133B, POLDIP3, CRLF1, ALG10,
SPHK1, MADD, THAP3, SPMIP5, PRPF39, TMEM217, TMEM203, MAGI1, DTX3L, ZNF730, POMT1, RBM34, CHMP6, TMEM78, LRCH1, ORAI2, SLC67A1-AS, THBD, IPPK, POLR1B, ERCC6L, HLA-DOA, ANXA7, TBX5, PRCC,
ELF1, SPOPL, EPM2A, ASAP1, MARF1, TUT1, SOX9, PLEKHB2, COMP, LMBRD1, KIF13A, LDLRAP1, CAPNS1, SHANK1, FOXD2, CA8, PPIL2, PICALM, PRMT6, MTHFD1, APRT, UBE2L5, SCAMP2, PADI3, COX5A,
STOX2, ASS1, CHD8, TSPAN3, LCMT1, ANKRD13A, DENND1A, ANKRD18A, ALDH8A1, ERCC6L2, TSPO, FGF2, POLE4, ZCCHC14, SPCS2, SUSD6, RNASE6, ZNRF3, MAP1LC3B, STMN2, POM121L2, MYBL1, CCNYL1, NOL4L, STK17B,
EOMES, CNKSR1, DRD1, MFGE8, CYTH1, HASPIN, NMNAT3, SLC44A1, EBP, NDUFS5, SERPINF2, MIDN, DEPTOR, BMAL2, C9, RTL8C, TSPAN16, NOL11, ARHGEF6, OXSR1, SHANK3, MYO9B, TMEM170B, U2SURP, SURF6,
DHX33, ZNF460, RPL35, CHAMP1, POFUT4, GPSM3, SMIM10L2A, GPC2, TFAP2A, VCPKMT, SLC25A20, AHCYL2, AQP6, HMGN5, PIAS3, POU2F3, MAPK14, SIKE1, DYRK4, TPRG1L, NT5C, AMACR, PRR14L, CYFIP2, HSPA1L,
NDUFA3, EGR1, LGALS1, KMT2E, PTEN, RPL7A, TMEM175, LTBP2, SPATA33, LMCD1, HAUS6, FNBP1, EEF1AKMT4-ECE2, NAPEPLD, TSR1, UQCRH, TBC1D25, PRPS1, WIF1, DYNC1H1, FZD7, SLC19A3, GSTA3, WWOX, ACTR2,
RPS20, VIM, HTR5A, EIF5A2, TGDS, PPFIBP2, ROBO4, PLPP6, SHISA8, SSC5D, CDK5RAP1, USP19, BET1, NIPSNAP2, BCL2L1, LYNX1, ZFYVE19, NSUN7, GABRG3, ZNF3, ZNF737, CPSF3, ABCC4, RSL1D1, MYO7A,
ZNF75A, DGKG, ESYT2, VPS26B, FAM110A, GGT7, SKA2, UPF3A, SF1, SON, SCN1B, HBEGF, TRAF3IP3, ETNK2, WNT10A, UQCC6, ANAPC10, PLK4, TNRC6C, ALG14, ZNF266, AAMP, ANAPC4, BIK, LUC7L3,
CSK, ABCA1, ARL14EP, GNB2, ZFP82, ARPC1B, HES4, ZNF345, ZIC1, APEX2, BMP5, PPP6C, GPT2, RPP21, SLC20A2, SANBR, MMGT1, NUDCD1, UBL7, USP18, B4GALT6, SKIC8, MTPN, KCTD16, RAB9A,
ZNF787, DOP1B, WWP2, CC2D2B, PEX13, HOXB7, SLIRP, ACP2, TM9SF1, DNAH10, DNAL4, PPP1R14A, ARSB, KCNQ5, PFN1, FAM8A1, RFX7, DUSP14, KLHL6, PXDC1, GIN1, TRAFD1, HNMT, SLC17A7, MTDH,
FBXL22, ATRIP, IDNK, VRK3, AK4, ZC2HC1C, AMZ2, DRAM1, NTF3, AP3D1, LRP2BP, TLCD1, GLI1, LRP5L, INCENP, ZNF511-PRAP1, FUT5, PEX6, CYB5D2, CHD3, FNDC8, PIGX, KDM6A, SNX16, ADD3,
RAD54L, APOA1, SMKR1, ADAMTS3, ARL1, SSB, NARF, LPCAT4, MFSD6L, SS18, MAPK1IP1L, LYRM4, RALGAPB, MPDZ, SETBP1, SLC26A7, RAF1, ARRDC3, TCIRG1, NEDD9, SLAIN2, ZC3H3, ZNFX1, CD53, C19orf53,
NSDHL, ZNF492, ZNF768, KCNT2, XPO5, KIAA2013, RFK, DDX43, XRCC3, TIPIN, KRTAP10-6, FASTKD4, DAAM2, COL4A3, HS3ST3B1, NPIPB2, NIT1, POLR3H, ZNF177, CSE1L, LDHC, TRDJ1, PPP4R3A, RPF2, ZNF829,
H6PD, PDSS2, SPATA4, TMED8, CYP1B1, CFAP96, SPOUT1, CCDC78, CLDN19, UNKL, TSPAN5, PCYOX1L, MAP3K2, TRIM66, EIF3J, HCFC2, BIVM-ERCC5, PCDHGB7, FCGRT, FANCG, ANXA11, POLR2B, MTFR2, IGFBP5, GPATCH2,
RABIF, SLC5A8, GPR141, HAS2, PTPN1, NAP1L4, PAAT, NKX2-2, PEG3, MARS2, MAP3K11, KRTAP5-10, ZNF584, SPIN3, NCBP3, CDH9, DPH5, HES3, ITGA5, SNRPB, CAPN15, AGPAT4, PTGDR2, TAF15, PDCD1,
ANKRD46, CPLANE1, PEX16, DENND4C, SLC35B4, SNX14, TRAK1, DAAM1, PIERCE2, ITGA7, EMSY, ACRBP, GEMIN5, C2orf68, RUVBL2, TRAPPC12, ARMC7, PAICS, METTL5, HAPLN3, ZBTB33, CHRAC1, NPRL3, LTC4S, RPL26,
DPCD, AGTRAP, STYXL1, ABHD14A, CRACR2B, SESTD1, SAT1, PELI3, FAM47E, MXRA7, CHAF1A, PRSS22, ZNF431, BCL2L12, SCNM1, CUEDC2, ZFTA, CCR9, SLC18B1, CDC34, SEC11C, NFKBIE, ZNF248, TSNAX-DISC1, LUZP1,
ERCC3, LDLR, EMC1, YY1, RUSC2, WDR62, ZNF616, BTC, TEX22, ARFIP2, ZNF655, B2M, MITD1, CCL3, WDR53, LRRIQ3, MUC4, LRRC37B, RPP25L, LGR5, ARC, BDNF, PSMC6, RRM1, MYOCD,
PXK, LMNB2, TRAPPC6A, SUCLA2, PPID, OR10S1, TRIM52, TTC9B, TIGD3, KPNA2, CORO1A, AKT1S1, PLEC, SLC16A5, MYT1, MEIG1, PLEKHA3, TRIB2, ETAA1, YAF2, ZBTB7B, MS4A5, TJAP1, TAF6, CENPS,
ATOSB, POLR3B, ARSJ, EMC8, NRF1, ZNF322, ATF1, NRDC, ISYNA1, ATP2C1, TUBA4A, ANKUB1, IMMT, VAPB, TAP1, DGAT2L6, SMARCB1, SAMD14, PRRC2B, NAA38, GPRASP3, UCHL3, TRAJ32, TERF2IP, NAP1L6P,
FAM234B, PRR7, MTA2, TOLLIP, CCDC191, RPL12, TEX52, HARS2, RILP, ZC3H10, DDI2, ADIPOQ, SGPP2, TLL2, GH2, VPS54, SLC7A9, ASNS, TMEM256-PLSCR3, H1-1, SOX11, TAOK3, ACSL3, UBE2D4, SH2D4B,
RRM2, ZNF846, DMWD, SKIC2, SPDYC, GLRA3, QTGAL, SNX15, IMMP2L, RAB11FIP2, FLCN, BCCIP, SLITRK5, FZD1, RAD23A, CFAP184, RNF135, POLR3A, ELAVL4, HERC6, DCTN3, FUT6, TFRC, PTDSS1, POLE2,
ARRDC4, PAPSS2, GPS2, LRMDA, CCDC150, PON1, PTAFR, SLC41A2, KLHL29, PSIP1, C5orf22, GNAQ, KBTBD8, WDR77, NSL1, FAM174C, CYP2F1, TBC1D24, ADGRL2, ACTR8, TMEM165, PTOV1, RPL15, PLD1, BAG1,
ZNF670, SEC24B, PRMT5, ASB8, TIMM8A, HSPA14, ZNF783, LZTS1, GPI, ASAP2, PCMTD2, RAB1B, MTNAP1, CBY1, RALA, TSN, AK8, TSEN54, SAMD11, MANSC4, C19orf48P, ZXDC, RPGRIP1L, ZBED5, H2AC6,
NIBAN2, SYSRN, SCML2, LRRC57, PCNX3, PTPRCAP, PARD6B, DCUN1D3, UNC50, JPT2, MYCL, LETM2, TMEM198, SOX2, RASL10B, LRRC71, GDPD5, GMEB1, DNAJA3, CDK2AP2, NTSR1, RGS14, ARFGAP2, MAPK8IP2, YPEL2,
CLCN6, EMC4, SACK1D, KDM5C, ANKRD40CL, SPECC1L, ECE1, TCOF1, BRF2, GPR88, ITGB5, SNX13, UBLCP1, BORCS8, NCAPG2, VANGL2, ZSWIM4, ESR2, TJP2, MEGF6, DSCC1, C12orf42, PIGV, FST, FRY,
CGGBP1, SLC4A4, NT5DC3, TINCR, CYP27A1, ZNF70, ITM2B, PAXBP1, SMG6, CYTH3, CETN3, FBXL17, COG2, GID8, AMFR, CCDC28A, ZBTB1, SMUG1, TMX1, TRAPPC4, DRAXIN, DHFR, SREBF1, POLR2I, CLHC1,
BHLHE40, SLC1A4, TLR9, CHST3, IL17RC, SNRPC, ELOA, MLXIP, PHF14, IQGAP1, PPP4R2, S1PR3, ZNF609, ANKRD22, LRWD1, NDUFV2, HOOK3, CARINH, ABHD3, KCTD8, UBC, MTCL1, ZNF354A, YJU2, SYNC,
PCDH7, VGLL3, WDR54, GSPT1, PIP4K2C, STRA6, HOXD11, WBP4, WNK1, SCYGR1, BAMBI, LAMTOR1, FABP5, RAPGEF3, YEATS2, DDR1, MOSPD3, PLAGL2, SH2B2, SAMD4A, UBL3, RUNDC1, KRABD5, SCD5, DAND5,
CLCC1, CYP2U1, KIF21A, PLEKHA7, BATF3, ERGIC3, PKD1, CPN1, PLIN3, TCTN3, MIMS1, KLHL36, PUS7L, INO80C, C17orf75, CTNNBIP1, SLC16A1, TMEM243, BAZ2B, KTN1, CYCS, ABHD17C, RBM27, UNC13D, TOB2,
MNX1, PCYT1A, KIFC2, ELMO3, CFAP210, NQO1, MED14, ADAMTS17, LTB, PLAAT1, ACOX2, MAP2K3, RAB40B, SDCBP2, FBXW7, HSP90AA1, SYP, NR2F1, TRIM21, NSUN3, PRKACA, TDRD7, RCC1, TAF1C, BTG1,
PGLYRP2, TES, PRIM1, RAD9A, OGA, ACAD11, IL15, HLA-DRA, MMP23B, SCN2A, POU3F3, CHRNA1, KIAA0753, RNPC3, RBM17, ZIC5, DZANK1, CCNP, KDM4A, NDUFB5, LTBP4, APEH, TFR2, LENG8, MBD6,
KIAA0930, TUSC3, WDR3, PCLO, INKA2, GNPTAB, CRYL1, ZNF511, IL12B, TP53INP1, ARHGAP44, NPDC1, KCNQ4, RPS21, IKBKE, TMBIM1, PRMT3, HSPA4, HYKK, TEX12, IL40, CREBL2, GPR135, AIRIM, SYNJ2BP-COX16,
ABCC3, ABHD16A, FAM43B, F11R, UGT1A1, MYO1B, ZYG11B, TRAJ28, IFNGR2, SAFB, IFT57, PRKCD, KCNK5, ZNF793, MBOAT1, GRIK3, CNNM4, SDF2, LIX1, KREMEN2, DEXI, GRIPAP1, CMTM7, STAT5A, RAB7A,
GCFC2, FMN1, TRIM35, ZNF891, BIRC7, SRF, NGLY1, USP39, RHBDL1, PLA2G12A, ERAP1, EFHD2, PSMD4, CHMP2A, MXRA8, LRGUK, TRBV14, CFLAR, FHIP2B, ANKRD33B, LRRC24, SLC50A1, GGNBP2, USF1, POLR1E,
MMP9, PDXP, RGP1, CD99L2, ZSCAN26, MND1, CXCL8, ZC3H8, GPRIN3, SLC13A4, EFHD1, EIF4B, PRPS2, DDX52, TBC1D10C, ORAI3, GBX2, UBALD2, TNFSF9, NDUFAF6, RRAGC, TRAF1, NAA25, AANAT, CDKL2,
ZDHHC3, LRP2, CTIF, CITED4, CCNDBP1, CHKA, HSPB2, VPS37C, C5orf15, KLB, NACC2, VPS72, ID4, FAM81A, GOLT1A, RORA, MPC2, RNF128, DTNBP1, ZNF33A, RBP5, DLGAP3, XKRX, IFT88, PRR3,
TTL, CRABP2, TMED4, LSM7, SH3BGR, ZSCAN31, TNFRSF13C, IMP4, CBFA2T2, PCP4L1, DKKL1, CDCA2, USP37, NSMAF, ZMAT5, RNH1, CHD9, RCOR2, STRN3, ZNF484, RPL36AL, SMARCAD1, STRN4, ZCCHC8, IFT52,
GPR137, NDUFS2, ZNF569, MTREX, ALAD, YLPM1, ITGB1BP2, OTUD3, TMEM38A, STX11, LINC02898, PEMT, SMIM15, DPY30, PLD3, TEF, PROKR1, NCF4, POU3F1, DAXX, MIF4GD, GPN3, ZBTB34, STON2, SLA2,
TNNC2, RFX1, GNPDA1, BEND5, ITGAD, INTS10, VAMP5, LRRC20, FZD2, DBX2, MRGPRF, IFNGR1, ATE1, SAXO6, CCDC59, ZNF449, TMTC3, UBR7, GTF2H1, IFIT3, SETD7, SHKBP1, RAB33B, CENPE, TMEM109,
PLXNB3, H2BC14, IPMK, ADAM22, HEATR6, ZNF71, VWA8, PPM1J, SPINT2, TRA2B, PARPBP, PLXNB2, PKNOX1, WDR1, CORO7, THAP9, TARDBP, CYP2S1, TSEN2, HYI, NID1, TRAJ48, RAB35, CBLN1, ANGPTL1,
HCN3, HROB, SACS, NHS, ZNF547, JADE2, MAP3K5, UQCC5, PTGER4, TTC32, ZDHHC2, JPH4, CBX4, TASL, IRF2BPL, TMEM248, ZMYND12, PTPN6, CACHD1, ITGAE, STK38L, UNC45A, KIF15, TCIM, ECM2,
IFT56, BAG6, LUC7L, GPATCH11, POU6F1, GSTO2, S1PR5, HAUS1, TBCC, COG7, FOXRED1, KCNK6, FRS2, MCEE, SPRY1, USP1, TPH2, ATG12, NIM1K, CFAP53, ZDBF2, ZNF417, DLEC1, TRPV2, CNOT2,
TAF5L, DAPP1, SPSB3, PKIA, FAM135A, SLFN11, MTF2, PLEKHA1, ABRACL, OIP5, EBAG9, NRAS, TYMS, IL7, KLHL25, MGAT5, TM7SF2, CPB2, TPST1, C4orf46, HOXC12, KLC2, MRPL50, SPATA13, BRD2,
UTP15, ELP4, METAP1, PTBP1, HSD17B12, FADS2, NID2, GTF3C4, ARID1B, SEMA4G, MAD2L2, GPR19, MTARC2, PLCB4, PRPSAP1, ARHGAP45, TBL1X, MC1R, TBC1D12, UMPS, DDIT3, ALX1, SLX4IP, DNAAF2, STK32B,
TTR, ABCG2, MPG, FOXJ2, RAB11FIP3, ANKRD34B, HSPB2-C11orf52, KPNA3, POMP, PRKACB, PCDHGB1, SURF1, KIFC3, TMOD1, RPL24, SMTN, FTCDNL1, AIFM1, DNAAF1, TINF2, ETFB, NSMF, PCOLCE, TMUB1, ACP5,
DLX6, FBXO4, TCF25, MITF, SLC35E2B, TATDN3, ZNF639, NR0B2, H2AJ, DHTKD1, TSHZ2, TACR1, ZNF7, CIAO2A, MSRB2, CACNA1G, PPP1R16A, ZNF212, SLC6A6, FASTKD2, FHAD1, TM4SF5, KCNA4, HSD11B1L, CETN2,
KAAG1, AP2S1, MRPS15, ENPP5, LRIG1, BORCS5, TMA7, HIPK1, NDUFC2-KCTD14, SLAIN1, WDFY4, CSNK1A1, TEAD4, SMLR1, SNX21, ZFP14, RANBP17, ARCN1, ATP2A2, NADK2, TMOD3, NME4, HSF2, PAG1, CYS1,
EGFR, DMRTC2, DUSP9, GDF11, SH2D2A, THBS4, EEF1A1, CACNA1S, ENSA, STRIP1, CMIP, LMF2, MDH1, RBP4, GYS1, CCNJ, PGGHG, SMAD3, NEDD8, CD14, EHD4, SRSF7, LLGL1, GSPT2, MMP24OS,
HMCN2, TRAPPC13, CCND1, PARD6G, SH3GL3, IRX2-DT, CDK5, SNRPF, ZFAT, LIN7B, ANKRD27, WNT9A, HR, LASP1NB, MAP2K5, KIF12, VEGFB, NDUFA9, TPRKB, HRH1, NCOA5, TADA1, IGF2R, CENPVL3, AGPAT5,
NEK2, MTHFD2, DDX46, ZNF324B, KDR, BDKRB1, MISFA, RBM25, TAF11, GPC6, ERVW-1, DLG4, SPAG5, BTAF1, MBL2, NDUFAF2, SLC26A6, CENPH, PDGFD, KIF6, PMS2, CFAP206, SS18L1, SEC14L2, TIMM21,
MTA1, WIPI2, SCAMP4, PSMD12, WNT2B, PARP15, RAB33A, ADRA1A, CNIH1, PDCD2L, MPHOSPH10, VCF2, SCP2, ATAD3B, LIG3, TRBJ2-2, VAT1, MAP1S, CALML4, TSPAN13, CCDC140, RCAN1, CYBC1, ZNF362, KLHDC2,
KTI12, CLK4, PKIB, H1-0, POLR2K, NAPSA, RABAC1, FHOD3, GALK2, PYCR2, MDH1B, CDK2AP1, MARK3, BICRA, BCAR3, TMEM127, CYP4V2, SNN, TBC1D9B, UTP20, SCGB3A2, HCLS1, YRDC, MYOF, SMO,
TTC39B, CYRIA, MAP4K2, REPS2, ADAM23, STAM2, OSBPL11, HABP4, CDCA7, PROSER2, ZFR2, LAMTOR2, CENPW, UFSP2, PDE7B, GLB1L3, PRELID3B, ANAPC16, HPS4, GBA1, LEP, FASTKD5, LONP1, DNAJC16, ARSA,
CD46, DPYSL2, CELSR1, ST3GAL4, ZSCAN30, ZNF607, FEN1, ZBTB14, RAB5A, MRGBP, ADH5, GARS1, PNPLA4, HSBP1, NIPSNAP3A, MZT2B, GHR, DAW1, DENND2C, HOXB3, OTULIN, PIP4K2A, CLCN4, WDFY2, PRKRA,
ZNF528, PROS1, SBDS, EIF3L, TCL1A, COPE, PPP3CA, ZNF592, BBLN, ARHGEF19, AGAP3, RNF5, SAC3D1, ARMC5, CWC27, GMIP, NAXE, ANLN, AP5B1, MEAK7, TOP3B, RHBG, SIRAL1, TRIM15, SALL3,
GABRA5, FREM2, AGTR1, NABP1, ZGPAT, QPCTL, MED1, PRPF40B, EXOSC5, OGFOD2, RUFY2, DCUN1D4, EVI5L, DACH2, GADD45GIP1, P4HTM, ATF7, MAP3K13, PDGFRA, TRIM2, CHMP4A, FAT2, ALAS1, ZNF347, TMEM132B,
FAM228B, PGBD4, RPL27, CYB5R1, KIF1C, ARRDC1, SH3BP2, CD55, ACSL6, NUP93, CREM, CKMT2, KLF8, PPP2R1B, STRAP, CDC16, SLC2A12, TBX2, CD72, MED29, ZNF646, NKX2-3, ENO4, SRRM3, SERPINC1,
CHCHD7, DDX27, SCD, ZNF703, SNAPC3, TNNI3, RPN2, SLC60A2, MAK, PLOD3, TSC22D4, COPS7A, CMSS1, C14orf93, AKAP10, POC1B-GALNT4, LPAR1, BBS10, LINC03040, ENDOU, ZNF704, CD48, FAHD2A, TCAP, FSAF1,
TNFRSF11A, DPP7, TBXA2R, MFSD2A, TCEANC, LAMB3, PUS7, TEX9, IFI6, TRAJ45, TTC34, STX17, MAPK11, EEF1B2, RNF157, MOGAT3, DKK1, NET1, B4GALNT3, ARHGEF37, COG4, PTPN14, FLT3LG, ZNF839, IGSF3,
HAGH, CALM2, MEIOSIN, CNOT7, ILKAP, QARS1, TEX55, SAA4, CDH17, PMPCB, NECAB3, TRIM40, TALDO1, MYLIP, CCDC102B, PDHA1, GPR155, MOB1A, MICB, ITGBL1, KRTDAP, NRIP1, RBM41, TMEM160, CTSO,
MRPS16, WDR5, CCDC71, SPIRE1, FAM120A, CSGALNACT1, ZNF772, ABTB2, AHCYL1, RPL18, NAXD, ZNF554, ZFPL1, CFAP69, SLC25A1, PXMP4, REL, NFKB2, TMEM245, BIN1, TRNP1, HMBOX1, ARHGEF3, NRG4, CAP1,
CELSR3, P4HB, LTB4R, IFT70B, DNAJB12, HELB, BCDIN3D, SSH1, PDCD4, STAC, STAT2, DUSP18, INSYN1, MDFIC, DNTTIP1, XKR8, BORCS6, SPRY2, NKIRAS1, PGRMC1, PYGL, LAS1L, DSG2, ZNF831, STXBP4,
EFNA1, MAD2L1, CNKSR3, PHB2, ADRA2A, CDC6, SLC22A25, EDA, RPL39, GOLGA8B, TMEM158, F10, TRPM7, LDAH, KIF18A, COX11, DCP1A, CREB1, ABHD6, TEX48, LTK, HPSE, MSANTD3, CKLF-CMTM1, SBF2,
SNX4, HOXB4, SPHK2, CSTF1, TRIM37, ICAM4, PER3, C3orf52, PGM2, IPO8, PPIL4, ADAMTS4, PRRT2, GTPBP2, ANKRD31, MYH10, EEF1D, UBP1, PRXL2C, MAS1, SLC35A5, SEC24A, GAST, PSMG3, STAC2,
OS9, BRI3BP, KCTD15, SLC12A7, ALG1, H3-3A, WIPI1, LOX, F2RL2, RFX3, HKDC1, PLA2G4B, SLC35H1, TOX, ARB2A, GTF2IRD1, SRCIN1, FAT4, KCNK12, MED13, MT1H, DNASE2, NDUFA12, CIMAP1C, PHLDA2,
DST, DHX29, NCAM1, MAPK7, SASS6, JRKL, HMGN1, FPGS, PPP2R5A, DGKK, ARID5B, LLGL2, PLEKHA6, IL23A, ITPR2, APBB2, CCDC121, SPC24, BTN2A1, P4HA2, B3GNT9, MYL6B, TRAV22, MYO18A, RNF19B,
RBPMS, NKAIN2, SMARCD1, ZBTB32, ZNF438, TOR1AIP1, SRSF9, COA4, ATXN3, ZC3H13, OXNAD1, GALT, SLC25A11, COPS7B, NMNAT1, C7orf57, MFF, HMGB1, PFKFB2, SFR1, ZFAND1, CCDC9B, NASP, MGST2, CACTIN,
NOB1, AKAP11, ACTR1A, RRP15, ARF5, B4GALNT1, CLN3, HELZ2, RBM26, GSX1, TBC1D1, U2AF1L4, JAK3, GSC, PERP, TOMM22, MIEN1, CRYGC, RNF126, KLHL40, MDM2, COL12A1, RNF26, COPRS, SYNJ2BP,
XRN2, CHGA, ELOF1, MRPL2, KMT5A, PRM3, CD101, HNRNPL, SPI1, SLC35F6, GFOD2, ANKMY1, SNAP29, DECR1, BRSK2, USF3, FANCA, ZBTB37, TRAP1, PGPEP1, DDX50, DHX30, PBX4, TTC31, SRR,
TBC1D4, CBX7, CEP63, PPP1R12A, ADGRD2, NUCB1, ADAM17, STEAP3, PRKCSH, MIER1, GOLGA3, FAM229B, TNFRSF1A, NLRP1, DCAF11, RABGGTA, EP400, TRAPPC3, EPM2AIP1, TGIF1, NEK6, KDF1, MAP3K4, ACAD8, NUP54,
TPD52L2, PATL1, TRMT112, CEP192, KRT80, SLC5A5, SFXN1, C9orf72, VAMP3, PDE8A, SERPINA9, PDLIM4, TAFAZZIN, CTSC, EVPL, TSNAXIP1, PIM1, TMEM145, CPNE1, KLK10, ALDH2, FGFR1OP2, CANX, BRCA1, FICD,
EMX1, GLI3, CRISPLD2, PTP4A2, CIZ1, GBP3, RPS6KC1, CACNB1, RRM2B, CREBRF, HHEX, GATAD2A, RAB11B, CNDP2, OR51B5, ABTB1, TMEM181, CDKN2C, INTS15, CEP295, ORAI1, CIAO1, SLMAP, SSR3, COL9A3,
CERT1, PAH, RAET1G, CDX2, NXT2, ACSL5, SPRYD3, RFC3, DISC1, PRICKLE4, CHST7, MAB21L1, WDR38, CCDC106, CCDC61, USP33, ARHGAP11A, NEUROG2, IQCH, TBCCD1, GLDC, PIK3CA, BRD3, HACD2, PKDCC,
PLAAT2, ORC5, GDPGP1, NR5A2, FUT4, AFP, ZNF121, SMYD2, ERBIN, CLTC, PHACTR4, ARHGAP12, RNF103, AMN, DERPC, CRYBG1, TMEM267, PPP2R3A, MAPK9, XIRP1, PALMD, BTBD6, GIMAP1, EXTL1, RHOC,
RPUSD2, NWD1, ZNF32, NCBP1, MED9, TRERF1, LIMD2, SEPTIN8, DAO, FERMT1, ANKRD40, HOGA1, MGAT4A, TIMM29, PCMT1, SLFN5, TRAPPC11, TEX30, SLC29A1, CT55, PODXL2, PET100, RECK, SLC33A2, MED30,
CCDC88C, EMX2, ZNF620, CALU, GLG1, PTH2R, MCTP2, CNBP, MYO19, LAMTOR4, WRN, DUSP16, ABHD15, FBXO7, LBP, RAP2B, AGMO, HSPB1, ERMAP, RGL3, XPO1, ATAD3A, FAM199X, ITGB4, SLFN12L,
TMEM184B, ATP6V1D, UPK2, KCTD5, CCDC38, TMPRSS11D, SUGT1, SLC35F2, CENPK, IL13RA1, SLC26A4, RGMB, TNFRSF6B, NUP42, CDCP1, STX16, EMG1, NAA60, ZNF133, ITIH2, SNAP47, RAB42, UBE2B, CLPP, BRK1,
MRPL28, ZNF346, CXCL2, RAB32, MSH2, SOAT1, GUSB, VPS29, MS4A1, POP1, CTTNBP2, MYL11, PDIK1L, USH1G, FOXO3, ANP32B, CLPX, ADSS1, GPR84, TH, CAPN11, ZSCAN10, RAB5IF, SMYD5, SKIC3,
GAREM1, ALG3, ATP6V1A, FBXL20, FLRT3, NR1D2, NEGR1, OSCP1, FOSL2, EME1, CLDN3, LEPROTL1, APOOL, PLS3, FSTL5, MRPL36, PROCR, CMTM4, ATP6V1E2, N4BP2L1, DUSP7, OTUD1, ZNF136, DSTN, PSMD1,
HOXB5, EXOC3L1, EEF1E1, NECAP2, DMRTA1, COL5A1, HOXB2, RCOR1, ABCB6, NUP85, SGK3, ANKMY2, ALKBH2, SOWAHC, ZNF33B, SLC4A2, PRR23B, IGSF23, USP3, NOA1, KLF2, RNF19A, TMPRSS6, MFSD12, KNOP1,
CHKB-CPT1B, KCTD12, FBRSL1, TBX15, MASTL, ORMDL3, TRMT61A, PAFAH2, TGS1, EPS8L3, HSPD1, FAM20B, VKORC1L1, WDR41, ZNF250, PLCL1, HSPA13, UBE2J1, ITPRID2, AXIN1, LAX1, IFIT1, EPB41, FLYWCH2, HGSNAT,
HLA-B, ZNF418, CNTRL, NDUFB8, CHD2, SAMTOR, HLA-DMA, LAD1, DNAJC5, HYAL2, KRT14, VPS28, CCL4, BRD10, ASXL2, ALDOA, PLEKHO2, SNX22, USP51, OLFML3, NOP9, NICN1, MED28, RHOBTB2, CASP6,
GON4L, ITPKB, USP34, IRF2, CPAP, MTRF1, ZNF426, ENTPD2, TNNC1, SNRNP25, ZMIZ2, IRF2BP2, CTDNEP1, PTP4A3, RPS10-NUDT3, GRPEL1, MRPS18C, LMX1B, CATIP, SMPDL3B, EI24, AMER1, TRGV9, FLRT2, SNRPD1,
ACIN1, TAOK2, TLCD3A, NTN3, FKBP4, SNX30, RBM39, SETD5, NEK7, NBDY, MAP2K2, SYNGAP1, COMMD7, ACAD10, RBKS, NUP153, IL20, RPS16, CAPZA1, ADARB2, FBXO46, ZNF138, PEX11B, CD109, SPIN1,
MRPL27, ARPC1A, MUC17, ARPC4-TTLL3, RNGTT, MPP3, NUDT8, STIL, SARDH, ALKBH6, RPS12, CLINT1, SNX6, ATG5, GRM3, MAGEF1, ST3GAL1, L3MBTL2, MEGF9, HMGCS1, TREX1, PLAGL1, ZNF285, TM2D2, GALNS,
H2BC5, TMC4, EIF2A, ZKSCAN4, NQO2, SMC2, PLEKHA5, ZNF441, FAM13A, TXNRD2, C6orf52, FANCE, GALNT18, DGKE, ATG4A, POM121C, VMA22, C1orf52, CAMLG, CFAP45, KIF7, GTPBP1, PSMB9, RPL32, XKR7,
CCDC186, ZBTB20, SLC47A1, PTGR3, CNOT8, PLEKHA8, CS, PKM, STAT5B, CEBPZOS, KIF17, ZNF550, PITHD1, UTS2B, HCN4, MYBPC1, RYR2, PTS, SLC22A4, ARFGEF2, PDK2, ZBTB7C, NDUFS7, LTO1, TDP1,
TEAD2, DSP, DAD1, PIK3CB, FAM162A, ITPR1, PSMD2, KCTD19, WDFY3, USP53, WASF3, BLVRB, MTIF3, MRPL11, SLC12A4, DUSP22, ANXA13, REEP3, HLA-DPB1, GPATCH8, PRPF38B, TSTD2, NRARP, ZNF214, TRAJ52,
MRPL43, SLC35F1, DNAJC19, ATG9B, L1TD1, TMEM132E, NOXA1, EIF5A, YOD1, GABARAPL1, C5orf24, NDUFB4, NENF, TBL2, RTTN, GABRP, AP1AR, RFLNA, SSC4D, LAMC1, ARMCX5, CST5, KRTAP2-1, HNRNPA1, TUFT1,
CCP110, CCND3, IMPA2, GUK1, TMEM154, ESD, HADH, TMEM184C, KIF18B, PPWD1, SLC19A1, PIPOX, HOXB1, UBE3D, ZNF92, ZNF132, FBXL14, ATP6V0E1, RALGAPA1, KANK3, LIF, MXD3, CWC22, CDT1, GCKR,
KPNA5, CCL3L1, PTGFRN, IFIT5, VEGFA, MCIDAS, C19orf44, TM2D1, ASPH, ABLIM1, USP38, PAN2, PRDM1, UQCC4, TMEM255B, SURF4, CERK, PRND, BUB1, CYB561, SLC25A33, RNF149, CENPB, KARS1, SUN5,
DNAJC28, ZNF613, CLIC4, IL1R1, TXNL4A, KNDC1, PTPRT, STK32C, MAGOH, STPG2, PFDN1, ZNF785, LDHA, MORC2, MRPL57, NIPSNAP1, GRAMD2A, FAM20C, ECHDC1, SAXO4, DUSP1, CNGA1, YPEL4, ITM2C, C19orf85,
MORC4, F12, ZNF30, DALRD3, PLCXD1, QPRT, M6PR, GNL1, ZNF770, DIPK1B, DCAKD, PIP5K1A, ARMH3, SPTY2D1, ASB6, RNF151, PMEPA1, SNAPC2, ARMC2, SLC38A6, POC5, PCDHAC2, ZBTB25, ZNF343, AHSA2P,
CAMK2D, JADE3, RGL2, ZNF619, LRIG3, ZNF428, MEOX1, COG6, CSPG4, NDUFC2, LANCL1, CALCOCO2, HSD17B7, YKT6, CILK1, BRINP3, RFTN1, SOX7, PABIR1, ASF1A, AAK1, PPP1R12B, TP53BP1, UNC5CL, MLLT3,
NLGN2, FOSB, ENO1, TRIM24, PPEF1, HOXC6, CD248, BZW2, ZFP41, ERMARD, CCDC90B, NIPSNAP3B, PPAT, MTM1, SMC5, CFAP70, TTC22, NOP10, FIBCD1, RDX, SEC24C, GRM8, F3, FAM167A, DARS2,
CIART, SGCA, LEPROT, C9orf43, OR7G3, TLCD4, VMA12, JSRP1, ABRAXAS2, SERPINA5, BSCL2, SRPRA, NEURL2, NDUFS4, CCNJL, GANAB, NMB, NPHP4, GART, CD209, MCM2, PAF1, DIP2A, PSAT1, CCDC88A,
ASCC3, ALDH6A1, ETV2, G6PD, PANK3, HELT, HIGD2B, XRCC1, ALOX12, CILP, MED12, ZNF215, DRC2, PLEKHM2, BDKRB2, EIF1AX, SEMA4D, UQCC1, IST1, ING2, PIK3C3, S1PR2, SURF2, SPMIP4, GLIPR2,
SUSD3, CDK20, FAM110C, TANGO6, CAVIN1, SNX31, YES1, USP9Y, ESYT1, CSNK1G3, LRRIQ1, TTF1, TBCD, EIF1AY, CHDH, URM1, MSMO1, IKBKG, OGT, HAUS8, NUDT22, SMIM14, UCKL1, MOSPD2, P4HA1,
FBXO31, PPIL3, B3GALT6, ZNF799, CCT3, IPO4, MBNL1, RETN, ZNF852, GFRA1, RWDD2B, PRDM15, SALL1, PTPN7, MARCKSL1, ESRRA, RGS2, NREP, DENND3, ERLIN2, TNIP2, TUBGCP6, ZNF66, ELOC, NADSYN1,
AKT3, SERF2, FAM110D, DSEL, RANBP10, ARRDC5, POLH, TTC33, FBXL5, LSM4, PGAM1, KIAA1958, GSR, PVR, JDP2, CATSPER4, NAGK, ABCC12, ZNF101, NFYA, ZNF605, EXOC4, IL2RB, GINS4, UBFD1,
CFAP77, CPZ, EHBP1L1, CEP68, ACTR3C, PTPRG, ANKRD11, TRAPPC1, AIFM3, C17orf113, PPL, ZDHHC4, SH3PXD2B, SPPL2A, BOLA1, GON7, TBCB, GARRE1, MRI1, TIRAP, TLR6, NFATC1, ARFIP1, C4orf50, LRP11,
PARP9, SPIN4, COPS3, BBIP1, ARHGEF18, DKFZp434P228, H3C1, DENND2B, ENPP1, NKIRAS2, VPS13D, MBOAT2, PARP6, EIF2S2, EPS8L1, FOXA3, CNTN1, KIF1B, ZNF506, CSAD, DGCR2, CLSTN1, SRSF2, ATOH8, C3orf80,
DPF1, GLTPD2, CSPP1, GPIHBP1, RBBP8NL, AKR1D1, SLC25A14, CFP, ODF2L, MCM5, ENGASE, RCN2, LSM2, PTRH1, CCNB1, UGT2B11, GFY, VPS37D, FCAMR, SLC2A6, PDLIM7, PITPNA, TCF19, PLA2G3, TMEM106A,
KATNB1, HOXD10, EARS2, DEAF1, CD320, GMFG, SYPL1, ANKRD16, EYA4, APIP, ATP1A3, KIFC1, MAPRE3, OXLD1, CUX1, POMGNT1, OSTF1, LOC100505841, MAP2K1, FADS3, ME3, PHTF2, SLC16A13, PGLS, NCK1,
DCAF6, PPP1R35, STAM, ALDH18A1, TMEM164, EPHB3, ZNF791, SPX, MAPT, FOLR1, HDDC3, FXYD7, CPS1, FXYD2, GNAT2, SREBF2, F8, FBXO15, FDX1, ZCCHC24, CNOT9, MRM3, ZBTB42, RCSD1, ORC1,
UBE2S, SCN5A, TBC1D8B, ANXA2R, TRIM13, MACROH2A1, BRCC3, ART1, JMJD8, SUPT3H, RAC1, HOXA1, ARHGEF4, RBX1, COTL1, HERC5, C6orf118, MPO, VPS8, ZNF316, BFAR, UFSP1, HGFAC, ZNF677, BOD1L1,
SLC6A17, BYSL, TDP2, AGFG1, DDAH1, CINP, CDCA8, CHM, OSGIN2, VAV2, ACOT13, GLRX2, TSSK3, STMN4, HS3ST3A1, DAPK2, DVL2, FIMP1, UPF2, FAM221A, FBXO21, SLC25A16, CLDN16, PLA2G2E, PPARGC1B,
GATA6, CAMK2N1, IQSEC1, KPTN, ELAC1, PSRC1, SPEN, NPY, PPP1R3E, SPPL2B, E4F1, STXBP2, FBXO16, KMT5B, TMEM259, PRCD, FAM32A, WNT7B, GPR119, ZNF473, ATP6AP1L, ZBTB7A, ZNF205, COPS2, DTWD2,
NXNL2, EMC6, ABCD2, ZNF470, IKZF4, HYOU1, WFDC3, AHSG, ZNF530, CCDC85C, COQ10A, CEP250, DDX4, CDC123, ZNF778, PRKD2, HMOX2, RNF41, FSBP, MAGED1, EPG5, C1RL, MTHFD1L, VPS35, CCNT1,
ENC1, TBL3, SBNO2, AK9, SNED1, SNRPN, ZBTB26, TM4SF18, GORASP1, MRPS2, BCL9, ZIC4, TMEM247, HPR, MTARC1, RBMXL1, NUDT14, CT62, RPGR, IRF9, LTBP1, ANKRD17, ATXN2L, PRDM5, MAGEL2,
TMCO6, ABCD1, EZR, SLC16A3, NPTX1, PIGB, PJA2, MPRIP, STC2, DTWD1, MRPL19, TEKT3, SELENOH, HYDIN, PDLIM1, C10orf143, RPS5, TANGO2, IL4R, WDCP, BSX, CCDC117, RDH10, CFAP20, C18orf54,
NGRN, TNFSF10, ABCA2, KIAA0319, MINPP1, TSKU, PUS1, RALB, CEP85L, ZNF780A, USP10, IL21R, PLXNC1, SNX32, ZKSCAN1, SOX12, BNIP2, RAB36, ZNF366, MLF2, ERCC8, NHSL3, CLN6, SRPK3, CD300H,
TUT7, LDB1, SHLD3, SCO1, IKZF3, MACROD2, DHX8, UQCRB, TSPYL2, MAP1LC3B2, GINM1, DNMT3A, UHRF2, DDX11, TOR1B, SFXN3, SERTAD1, PALM3, SLC25A37, CTH, SLX4, ZNF692, RBM15B, ATP2B4, CFAP52,
PRDX5, HGF, STAT6, IGFBP2, PLPBP, EIPR1, STARD5, PTCH2, NAA15, ANKRD13C, PABPC4L, ATP5PB, SLC35E3, SGSM2, NR6A1, ZNF813, POLR2D, PRRT1, EMP3, ARSF, TRIM8, HNRNPA2B1, ZNF471, NUDT13, USP6NL,
KLF6, MAGEH1, PROM2, SPNS2, ZFP37, OAS2, ZNF699, LCN15, TBX1, FOXA1, FAM24B, TLR1, EPDR1, TMSB15B, ARL6IP6, TFB2M, PPT2, KCNAB3, ANKRD49, ADCY9, ITGAV, RANBP6, ECH1, RNF225, RIOK2,
DDX19A, SRP9, CGB2, BRMS1L, HM13, ROMO1, NSUN5, WASHC5, TCP1, PCYT1B, PDPK1, DGKH, YTHDF1, PRMT2, GADD45B, SULT2A1, LOXL2, MRPL54, SLCO5A1, TTC27, GRK3, ZNF44, CEACAM7, FURIN, ERC1,
PDX1, LMO2, BUB3, LYRM2, ANKRD9, NUDT4, DENND4A, FMR1, POU2F1, APPL2, SLC35A2, ZNF430, CHI3L1, STYX, GARIN5A, UROD, MAF, MROH6, ATP5IF1, GPR146, MCL1, TBC1D2, CEP152, CCL27, TMEM47,
SERPINB9, ARHGEF25, C10orf53, LMNB1, INTS13, TTC3, NDUFAB1, PRPF38A, MKRN3, LMAN2, MARK2, RNF223, GPC5, TRAM1, PTPN18, HBZ, CCDC69, COG5, SPAG4, MN1, SLC71A1, EIF3D, POU5F1, PLA2R1, HRAS,
TPRA1, EHHADH, NFKB1, SOX17, SNAI3, MAP3K21, DERL3, CUL3, CARMIL1, PRICKLE3, CRBN, TCEA1, CTXN1, PDCD11, CABLES1, C1QL1, MRTFA, CDCA5, GIGYF2, TRAJ34, ZNF516, FEM1B, TLE4, RHOT2, PIGW,
AFM, GBP4, OXSM, CHUK, CCDC28A-AS1, ITGA4, POFUT1, SYT7, NTNG2, METTL2B, GXYLT1, KBTBD6, GDF5, SSNA1, PCDHAC1, DLAT, NKX2-4, LSMEM2, RAB5B, MICALL1, KRR1, PIGS, MRPL15, TMEM87A, LIMS1,
ZNF567, BEST1, NCOA7, FBXO39, COX14, BATF2, NIT2, AIF1, ACAD9, PIGO, RHBDF1, FOXN3, FH, TNFRSF13B, FGD6, PHF20, DENND4B, MYG1, ARHGEF10, IQGAP3, ESR1, BLOC1S3, CCNT2, RNASE4, CALR3
